# carboxylic acid catabolic process

Organism: Mus musculus
Source: Gene Ontology annotations
Aspect: biological process
Evidence codes: IBA biological aspect of ancestor; IEA electronic annotation; ISO sequence orthology

The chemical reactions and pathways resulting in the breakdown of carboxylic acids, any organic acid containing one or more carboxyl (-COOH) groups.

Genes annotated directly (3):
- Pon1 (paraoxonase 1): involved in, IBA; IEA; ISO
- Pon2 (paraoxonase 2): involved in, IBA
- Pon3 (paraoxonase 3): involved in, IBA; IEA; ISO

Genes annotated directly: involved in, IEA (6):
Acad8, Acad9, Acadsb, Echs1, Glud1, Prodh2

Further genes annotated to more specific terms (230):
Aadat, Aasdhppt, Aass, Abat, Abcd1, Abcd2, Abcd3, Abcd4, Abhd2, Abhd3, Acaa1a, Acaa1b, Acaa2, Acad10, Acad11, Acad12, Acadl, Acadm, Acads, Acadvl, Acat1, Acmsd, Acot4, Acot7, Acot8,
Acox1, Acox2, Acox3, Acoxl, Acsbg2, Acsf3, Adipoq, Adss2, Adtrp, Afmid, Agmat, Agxt, Agxt2, Aig1, Akr1a1, Aldh18a1, Aldh1l1, Aldh1l2, Aldh4a1, Aldh5a1, Aldh6a1, Aldh7a1, Amdhd1, Amdhd2, Amt,
Arg1, Asrgl1, Ass1, Auh, Bcat1, Bcat2, Bckdha, Bckdhb, Bckdk, Bdh2, Blmh, Cbs, Cdo1, Ces1a, Ces1b, Ces1c, Ces1d, Ces1e, Ces1f, Ces1g, Ces1h, Cpt1a, Cpt1b, Cpt2, Crat,
Crot, Cryl1, Crym, Csad, Cyp26a1, Cyp26b1, Cyp26c1, Cyp2w1, Cyp4a10, Cyp4a12a, Cyp4a12b, Cyp4a14, Cyp4a29, Cyp4a30b, Cyp4a31, Cyp4a32, Cyp4f14, Cyp4f15, Cyp4f18, Cyp4f40, Dao, Dbt, Dcxr, Ddah1, Ddo,
Decr1, Decr2, Dhtkd1, Dlat, Dld, Dlst, Dpep1, Dpep2, Ech1, Echdc1, Echdc2, Eci1, Eci2, Eci3, Ehhadh, Etfa, Etfb, Etfdh, Faah, Fabp1, Fah, Ftcd, Gad1, Gcat, Gcdh,
Gcsh, Gldc, Gls, Gls2, Glul, Gnmt, Gnpda1, Gnpda2, Got1, Got2, Gpt, Gpt2, Gstz1, Haao, Hacl1, Hacl2, Hadh, Hadha, Hadhb, Hal, Hao1, Hdc, Hgd, Hibadh, Hibch,
Hmgcl, Hmgcll1, Hoga1, Hpd, Hsd17b10, Hsd17b4, Htt, Ido1, Ido2, Il4i1, Ivd, Kmo, Kyat1, Kyat3, Kynu, Ldha, Ldhal6b, Ldhb, Ldhc, Ldhd, Lep, Lipe, Lpin1, Lpin2, Lpin3,
Mat1a, Mccc1, Mccc2, Mthfsl, Mtln, Mtrr, Nagk, Nos1, Nos2, Nos3, Npl, Oat, Otc, Padi3, Pah, Pccb, Pcx, Pex13, Pex2, Pex5, Pex7, Phyh, Pipox, Ppara, Ppard,
Ppat, Ppm1k, Prodh, Pycr1, Pycr2, Pycr3, Qprt, Renbp, Rimkla, Rimklb, Scly, Scp2, Sds, Sdsl, Sesn2, Shmt1, Shmt2, Slc16a1, Slc16a3, Slc25a17, Slc25a44, Slc27a2, Slc27a4, Sord, Sult2a8,
Tat, Tdh, Tdo2, Uroc1, Xylb

Identifier: GO:0046395
Synonyms: carboxylic acid breakdown; carboxylic acid catabolism; carboxylic acid degradation
Parent terms: is a carboxylic acid metabolic process; is a small molecule catabolic process
Child terms with annotated genes: sulfur amino acid catabolic process (7); aromatic amino acid catabolic process (21); branched-chain amino acid catabolic process (25); N-acetylneuraminate catabolic process (6); leukotriene catabolic process (14); dicarboxylic acid catabolic process (23); monocarboxylic acid catabolic process (125); proteinogenic amino acid catabolic process (99); non-proteinogenic amino acid catabolic process (14)
